spermatogenic failure 37
Mus musculus, Alliance of Genome Resources disease annotations

A spermatogenic failure characterized by multiple morphologic abnormalities of the flagella, asthenoteratozoospermia, and infertility that has material basis in homozygous or compound heterozygous mutation in the TTC21A gene on chromosome 3p22.2.

Identifier: DOID:0111927
Synonyms: SPGF37
Parent terms: is a autosomal recessive disease; is a spermatogenic failure
Evidence codes: IEA electronic annotation

Associated genes (1):
- Ttc21a (tetratricopeptide repeat domain 21A): implicated via orthology, IEA based on TTC21A (Hsa)
